Organism: Danio rerio
Source: FishEnrichr library GO Molecular Function 2018
Set type: genes annotated to a Gene Ontology molecular function

Genes (88):
- pkd2 (polycystic kidney disease 2)
- kcnq2a (potassium voltage-gated channel subfamily Q member 2a)
- kcnj10a (potassium inwardly rectifying channel subfamily J member 10a)
- kcnj14 (potassium inwardly rectifying channel subfamily J member 14)
- kcnj11 (potassium inwardly rectifying channel subfamily J member 11)
- kcnh7a (potassium voltage-gated channel subfamily H member 7a)
- kcnj1b (potassium inwardly rectifying channel subfamily J member 1b)
- kcnj11l (potassium inwardly rectifying channel subfamily J member 11, like)
- kcna7 (potassium voltage-gated channel subfamily A member 7)
- kcnf1b (potassium voltage-gated channel modifier subfamily F member 1b)
- kcnj16a (potassium inwardly rectifying channel subfamily J member 16a)
- kcnd1 (potassium voltage-gated channel subfamily D member 1)
- kcnq1.1 (potassium voltage-gated channel subfamily Q member 1, tandem duplicate 1)
- kcna2b (potassium voltage-gated channel subfamily A member 2b)
- kcnc2 (potassium voltage-gated channel subfamily C member 2)
- cngk (cyclic nucleotide-gated potassium channel)
- kcnq5b (potassium voltage-gated channel subfamily Q member 5b)
- kcng1 (potassium voltage-gated channel modifier subfamily G member 1)
- kcnj1a
- si:ch211-113j13
- kcns3a (potassium voltage-gated channel modifier subfamily S member 3a)
- kcng3 (potassium voltage-gated channel modifier subfamily G member 3)
- kcnk5b (potassium two pore domain channel subfamily K member 5b)
- kcnt1a (potassium sodium-activated channel subfamily T member 1a)
- kcng4a (potassium voltage-gated channel modifier subfamily G member 4a)
- kcnc1b (potassium voltage-gated channel subfamily C member 1b)
- kcnh8 (potassium voltage-gated channel subfamily H member 8)
- kcng4b (potassium voltage-gated channel modifier subfamily G member 4b)
- kcnj12a (potassium inwardly rectifying channel subfamily J member 12a)
- si:dkey-201i6
- kcnk2a (potassium two pore domain channel subfamily K member 2a)
- kcnq1.2 (potassium voltage-gated channel, KQT-like subfamily, member 1.2)
- kcnma1b (potassium calcium-activated channel subfamily M alpha 1b)
- kcnj3b (potassium inwardly rectifying channel subfamily J member 3b)
- kcnh6b (potassium voltage-gated channel subfamily H member 6b)
- kcnb1 (potassium voltage-gated channel subfamily B member 1)
- kcnh5b (potassium voltage-gated channel subfamily H member 5b)
- kcnh1b (potassium voltage-gated channel subfamily H member 1b)
- kcnj5 (potassium inwardly rectifying channel subfamily J member 5)
- kcns3b (potassium voltage-gated channel modifier subfamily S member 3b)
- kcnj2a (potassium inwardly rectifying channel subfamily J member 2a)
- kcnc3a (potassium voltage-gated channel subfamily C member 3a)
- kcnj2b (potassium inwardly rectifying channel subfamily J member 2b)
- kcnk1a (potassium two pore domain channel subfamily K member 1a)
- kcnh4a (potassium voltage-gated channel subfamily H member 4a)
- kcna4 (potassium voltage-gated channel subfamily A member 4)
- kcnb2a (potassium voltage-gated channel subfamily B member 2a)
- kcnj3a (potassium inwardly rectifying channel subfamily J member 3a)
- kcnh6a (potassium voltage-gated channel subfamily H member 6a)
- kcnh5a (potassium voltage-gated channel subfamily H member 5a)
- kcnd2 (potassium voltage-gated channel subfamily D member 2)
- LOC100536252 (shaker-related potassium channel tsha2)
- kcnh2a (potassium voltage-gated channel subfamily H member 2a)
- kcnf1a (potassium voltage-gated channel, subfamily F, member 1a)
- kcnj21 (potassium inwardly rectifying channel subfamily J member 21)
- si:dkey-43k4
- kcnk2b (potassium two pore domain channel subfamily K member 2b)
- kcnv2a (potassium voltage-gated channel modifier subfamily V member 2a)
- kcnh1a (potassium voltage-gated channel subfamily H member 1a)
- kcnq5a (potassium voltage-gated channel subfamily Q member 5a)
- kcnj6 (potassium inwardly rectifying channel subfamily J member 6)
- si:dkey-192j17
- kcna6a (potassium voltage-gated channel subfamily A member 6a)
- kcnh4b (potassium voltage-gated channel subfamily H member 4b)
- si:rp71-39b20
- kcnc4 (potpotassium voltage-gated channel subfamily C member 4)
- kcnc1a (potassium voltage-gated channel subfamily C member 1a)
- kcnj12b (potassium inwardly rectifying channel subfamily J member 12b)
- kcnj15 (potassium inwardly rectifying channel subfamily J member 15)
- kcnj13 (potassium inwardly rectifying channel subfamily J member 13)
- kcna3a (potassium voltage-gated channel subfamily A member 3a)
- kcnq3 (potassium voltage-gated channel subfamily Q member 3)
- si:dkey-21e5
- kcnj8 (potassium inwardly rectifying channel subfamily J member 8)
- kcnt2a (potassium sodium-activated channel subfamily T member 2a)
- kcnj19b (potassium inwardly rectifying channel subfamily J member 19b)
- kcnj9 (potassium inwardly rectifying channel subfamily J member 9)
- si:ch73-334d15
- kcnv2b (potassium voltage-gated channel modifier subfamily V member 2b)
- LOC103909814
- kcnd3 (potassium voltage-gated channel subfamily D member 3)
- kcnk18 (potassium two pore domain channel subfamily K member 18)
- kcnj19a (potassium inwardly rectifying channel subfamily J member 19a)
- kcna1a (potassium voltage-gated channel subfamily A member 1a)
- kcng2 (potassium voltage-gated channel modifier subfamily G member 2)
- kcna1b (potassium voltage-gated channel subfamily A member 1b)
- LOC100537815 (potassium voltage-gated channel subfamily A member 2)
- kcnh3 (potassium voltage-gated channel subfamily H member 3)

Set: voltage-gated potassium channel activity (GO:0005249)
